# maturity-onset diabetes of the young type 2

Organism: Drosophila melanogaster
Source: Alliance of Genome Resources disease annotations
Evidence codes: IEA electronic annotation

A maturity-onset diabetes of the young that has material basis in heterozygous mutation in the GCK gene on chromosome 7p13.

Associated genes (4):
- Hex-C (Hexokinase C): implicated via orthology, IEA based on GCK (Hsa), Gck (Mmu)
- Hex-t2 (Hexokinase testis 2): implicated via orthology, IEA based on GCK (Hsa), Gck (Mmu)
- Hex-A (Hexokinase A): implicated via orthology, IEA based on GCK (Hsa), Gck (Mmu)
- Hex-t1 (Hexokinase testis 1): implicated via orthology, IEA based on GCK (Hsa), Gck (Mmu)

Identifier: DOID:0111100
Synonyms: maturity-onset diabetes of the young, type II; MODY2; MODY, Glucokinase-Related; MODY, type 2; MODY, type II
Parent terms: is a maturity-onset diabetes of the young
